ZBTB40 (zinc finger and BTB domain containing 40)
Homo sapiens, ChEA3, GTEx co-expression library

Content: the 300 genes whose expression follows the factor's most closely across GTEx samples

Co-expressed genes (300):
SF3B1, ZNF384, SON, NXF1, ZNF75D, DIDO1, METTL17, TRAF5, SRCAP, MED12, CLK2, CREBZF, GOLGB1, HNRNPH1, DDX5, ATP13A1, ANKRD49, DDX39B, ANKHD1, TEP1, CTC1, PPP2CA, ACIN1, KHNYN, INPPL1,
AHSA2P, SETD1B, FNBP4, PRP4K, RXRB, CLCN7, TIA1, KMT2D, IKBKB, SRSF11, RAB5A, MED23, PSMA3-AS1, TMEM138, OGT, YWHAE, RBM39, GGA2, SZT2, SNRNP200, ZNF740, ZNF266, UBA7, VMAC, ITFG2,
AKAP17A, SRRM2, NONO, STAT6, ZBED5, ACCS, ZMYM6, ATP6V1F, ANAPC4, SREK1, NUMA1, NSMCE4A, NSUN5P1, MAML1, GIGYF1, ZNF345, NKTR, DNAJC7, VPS13C, JADE2, SGSH, PFDN2, PNN, GHDC, VPS39,
GATAD1, WDR11, ZKSCAN8, TAF13, SKIC2, SEC24C, CMC2, PNKP, ATM, TAF1C, CCNL2, RNF213, CTDSP2, RBM6, BLOC1S2, ZC3H11A, RBL2, METTL3, DESI1, ZNF316, IRF3, RBX1, QRICH1, WDR6, SETDB2,
SUPT6H, CPSF7, ZNF335, DVL3, HCFC1, NUDT3, ASXL1, CHKB, FAM111A, KHDC4, ALG13, BIRC6, ORMDL1, BAG4, PPP6R3, TMCO4, SRSF6, DHX38, ZZEF1, POFUT2, TNRC18, NAGLU, FHIP2B, CREBBP, TTC31,
PDZD11, SPNS1, GON4L, ETAA1, FUNDC1, MAN2C1, ANKRD52, PCNX3, ZCCHC17, TMA7, WDR73, UHRF2, AASDHPPT, STIMATE, ZNF655, PPP2R2C, THUMPD1, VPS13B, AKAP8, TLN1, MAP1LC3B, SF1, SIX5, VBP1, LTBP3,
ARGLU1, ZNF783, RBM5, MCM3AP, EIF4E, ELOC, ALDH5A1, BAZ2A, ENGASE, MUS81, FBXW2, NFATC2IP, DMAP1, ZNF589, PRPF38B, PITHD1, CRIPT, RNF208, SMIM13, AAAS, COPS9, LENG8, FBXO45, RAB6A, KIF21A,
UBP1, VPS13A, FBH1, MDM4, ILF3, SMIM29, HSPBP1, ZNF618, SLC38A10, GPD2, CCDC14, CXXC1, BTN2A1, TUBGCP6, UROS, TNRC6A, ARID1A, TMEM259, ZNF559, GCSH, TXNL4A, RBMX, PHC3, RGL2, AKT1,
UNK, WDR47, PPWD1, SYVN1, TUBB2A, PFDN1, DDX17, TMEM214, NUB1, TRIM4, ENOPH1, IPO8, UBE2M, TMEM248, SMARCD1, DDX23, ZSWIM8, PNISR, NACC1, OMG, FAM193B, CDK13, ALDH16A1, INO80E, DBI,
USP46, WSB2, MRPL28, TGOLN2, HRAS, ZNF33A, MRNIP, RFX5, LAMB2, INTS3, VPS11, PPP3R1, LZTR1, CMKLR1, HDDC2, CADM2, ITGA9, BMF, BCAS2, SNU13, CINP, ARNT2, DTD1, APOO, RLIG1,
CD46, NPHP3, ERI3, DPH7, PACSIN2, NEK9, AGPAT3, CDAN1, TAF1, ZFC3H1, SMAD4, ARHGEF18, STAU2, DDX42, CSNK1D, RNF157, C1orf52, SLC6A1, MFSD8, ZNF700, CHD4, POMP, ITGA1, RBM25, POLR2F,
OLA1, LMF2, MOGS, CCDC102A, MRI1, ANAPC5, MYSM1, PCMT1, ASPNAT, CTDSP1, ADORA1, CDK5, BANK1, SNN, GABARAPL2, MED22, TMEFF1, SLC8B1, TMED4, YJU2B, N4BP2L2, TXLNA, PIGG, ANKRD10, PIGX
